Organism: Drosophila melanogaster
Source: FlyBase phenotype annotations (phenotypic class, or the anatomical structure affected)

Genes whose perturbation gives this phenotype (1):
- hoip (hoi-polloi): hoip<1> (embryonic stage) PMID:26293307

Further genes annotated to more specific terms (5):
- insc (inscuteable)
- kn (knot)
- nau (nautilus)
- Poxm (Pox meso)
- rho (rhomboid)

Phenotype: muscle cell of dorsal oblique muscle 4
Any muscle cell (FBbt:00005074) that is part of some dorsal oblique muscle 4 (FBbt:00059136).
Identifier: FBbt:00110239
Synonyms: DO4 muscle cell
Parent terms: is a dorsal oblique muscle cell; part of dorsal oblique muscle 4
Child terms with annotated genes: muscle cell of A1-7 dorsal oblique muscle 4 (5)
